microRNA set: Vertebrata
Species: Homo sapiens
Database: miEAA, MirGeneDB node family precursor

microRNAs (138):
hsa-mir-101-1, hsa-mir-101-2, hsa-mir-106a, hsa-mir-106b, hsa-mir-122, hsa-mir-128-1, hsa-mir-128-2, hsa-mir-1283-1, hsa-mir-1283-2, hsa-mir-130a, hsa-mir-130b, hsa-mir-132, hsa-mir-138-1, hsa-mir-138-2, hsa-mir-140, hsa-mir-142, hsa-mir-143, hsa-mir-144, hsa-mir-145, hsa-mir-146a, hsa-mir-146b, hsa-mir-147b, hsa-mir-148a, hsa-mir-148b, hsa-mir-152,
hsa-mir-155, hsa-mir-17, hsa-mir-181a-1, hsa-mir-181a-2, hsa-mir-181b-1, hsa-mir-181b-2, hsa-mir-181c, hsa-mir-181d, hsa-mir-18a, hsa-mir-18b, hsa-mir-192, hsa-mir-194-1, hsa-mir-194-2, hsa-mir-199a-1, hsa-mir-199a-2, hsa-mir-199b, hsa-mir-19a, hsa-mir-19b-1, hsa-mir-19b-2, hsa-mir-202, hsa-mir-203a, hsa-mir-204, hsa-mir-205, hsa-mir-208a, hsa-mir-208b,
hsa-mir-20a, hsa-mir-20b, hsa-mir-21, hsa-mir-211, hsa-mir-212, hsa-mir-215, hsa-mir-218-1, hsa-mir-218-2, hsa-mir-221, hsa-mir-222, hsa-mir-223, hsa-mir-23a, hsa-mir-23b, hsa-mir-24-1, hsa-mir-24-2, hsa-mir-26a-1, hsa-mir-26a-2, hsa-mir-26b, hsa-mir-27a, hsa-mir-27b, hsa-mir-301a, hsa-mir-301b, hsa-mir-302a, hsa-mir-302b, hsa-mir-302c,
hsa-mir-302d, hsa-mir-3065, hsa-mir-30a, hsa-mir-30b, hsa-mir-30c-1, hsa-mir-30c-2, hsa-mir-30d, hsa-mir-30e, hsa-mir-338, hsa-mir-371a, hsa-mir-372, hsa-mir-373, hsa-mir-451a, hsa-mir-454, hsa-mir-455, hsa-mir-499a, hsa-mir-512-1, hsa-mir-512-2, hsa-mir-515-1, hsa-mir-515-2, hsa-mir-516a-1, hsa-mir-516a-2, hsa-mir-516b-1, hsa-mir-516b-2, hsa-mir-517a,
hsa-mir-517b, hsa-mir-517c, hsa-mir-518a-1, hsa-mir-518a-2, hsa-mir-518b, hsa-mir-518c, hsa-mir-518d, hsa-mir-518e, hsa-mir-518f, hsa-mir-519a-1, hsa-mir-519a-2, hsa-mir-519b, hsa-mir-519c, hsa-mir-519d, hsa-mir-519e, hsa-mir-520a, hsa-mir-520b, hsa-mir-520c, hsa-mir-520d, hsa-mir-520e, hsa-mir-520f, hsa-mir-520g, hsa-mir-520h, hsa-mir-521-1, hsa-mir-521-2,
hsa-mir-522, hsa-mir-523, hsa-mir-524, hsa-mir-525, hsa-mir-526a-1, hsa-mir-526a-2, hsa-mir-526b, hsa-mir-527, hsa-mir-551a, hsa-mir-551b, hsa-mir-802, hsa-mir-875, hsa-mir-93
